# Embryonal testis carcinoma

Organism: Homo sapiens
Source: miEAA, MNDR precursor

microRNAs (1):
- hsa-mir-383
